Kinase: SLK (STE20 like kinase)
Species: Homo sapiens
Database: PTMsigDB
Category: kinase substrate sites curated by PhosphoSitePlus

Substrates and sites (4):
- EZR (ezrin): T567
- MSN (moesin): T558
- RDX (radixin): T564
- SLK (STE20 like kinase): T183; S189
